GOBP_ACTIVATION_OF_INNATE_IMMUNE_RESPONSE
Homo sapiens, MSigDB 2026.2.Hs, GO biological process

activation of innate immune response

Exact source: GO:0002218

Members (348):
AARS2, ABHD17A, ABHD8, ACOD1, ADCY7, AIM2, AKT1, ALPK1, ANKRD17, AP3B1, APP, APPL1, APPL2, ARRB2, AURKB, BANF1, BCL10, BECN1, BIRC2, BIRC3, BPIFB1, BRCC3, BTK, C1QBP, CACTIN,
CARD8, CASP1, CASP6, CASR, CCDC134, CCDC92, CD14, CD274, CD300A, CD300LF, CD36, CGAS, CHUK, CLEC4E, CLEC6A, CLEC7A, CLPB, COLEC10, COLEC11, CPTP, CREBBP, CSNK1A1, CTSS, CYBA, CYLD,
DAB2IP, DDX3X, DDX41, DDX60, DHX33, DHX35, DHX58, ECSIT, EGFR, EIF2AK2, ENPP3, EP300, EPG5, ERBIN, F2RL1, FAM120A, FBXL2, FCN1, FCN2, FCN3, FCRL3, FFAR2, FYN, GBP2, GBP5,
GDI1, GFI1, GNAS, GPATCH3, GPR108, GPS2, GRAMD4, HAVCR2, HCK, HDAC6, HERC5, HERC6, HEXIM1, HMGB1, HSP90AA1, HSP90B1, HSPA1A, HSPA1B, HSPA8, HSPD1, IFI16, IFI35, IFIH1, IKBKB, IKBKE,
INAVA, IPO5, IRAK1, IRAK2, IRAK3, IRAK4, IRF1, IRF2, IRF3, IRF5, IRF7, IRGM, ITCH, KAT2A, KCNK13, KCNK6, KIR2DS2, KLRC1, KLRC2, KLRC3, KLRC4, KLRD1, LACC1, LAMP2, LATS1,
LATS2, LBP, LGR4, LILRA2, LILRA4, LRCH4, LRRC14, LRRC19, LTF, LY96, LYN, LYPLAL1, MAP2K6, MAP3K7, MAPK8, MAPKAPK2, MAPKAPK3, MARCHF5, MARK4, MASP1, MASP2, MATR3, MAVS, MBL2, MEFV,
MFHAS1, MIR140, MIR146A, MIR149, MIR17, MIR19A, MIR200B, MIR200C, MIR20A, MIR210, MIR4691, MIR708, MNDA, MSR1, MUL1, MYD88, MYO1F, NAGK, NAIP, NEK7, NFKBIA, NFKBIL1, NFKBIZ, NINJ1, NLRC3,
NLRC4, NLRP1, NLRP10, NLRP2B, NLRP3, NLRP6, NLRX1, NMI, NOD1, NOD2, NONO, NOP53, NPLOC4, NR1D1, NR1H3, NR1H4, OAS1, OAS3, OASL, OGT, OR6A2, OTUD4, OTULIN, P2RX7, PAK1,
PAK2, PAK3, PARP1, PCBP2, PDPK1, PELI2, PHB1, PHB2, PIK3AP1, PIK3R1, PIKFYVE, PJA2, PLCG2, PLD3, PPP2CA, PPP6C, PPT1, PQBP1, PRKCE, PRKD1, PRKDC, PRMT5, PSPC1, PTPN22, PTPRS,
PUM1, PUM2, PYCARD, PYDC2, PYDC5, PYHIN1, RAB11FIP2, RAB7B, RBM14, REG3G, RELA, RFTN1, RIGI, RIOK3, RIPK2, RNF115, RNF125, RNF135, RNF144A, RNF170, RNF34, RNF39, RPS6KA3, RSAD2, RTN4,
S100A14, S100A8, S100A9, SARM1, SCIMP, SEC14L1, SFPQ, SIN3A, SIRAL1, SLC15A2, SLC15A3, SLC15A4, SLC19A1, SLC46A2, SMAD6, SMPDL3A, SMPDL3B, SMURF1, SMURF2, SPSB3, SQSTM1, SRC, STING1, STMP1, SYK,
TAB1, TARBP2, TASL, TAX1BP1, TBK1, TGFB1, TICAM1, TICAM2, TIFA, TIFAB, TIRAP, TKFC, TLR1, TLR10, TLR2, TLR3, TLR4, TLR5, TLR6, TLR7, TLR8, TLR9, TNF, TNFAIP3, TNIP1,
TNIP2, TNIP3, TOMM70, TRAF2, TRAF3, TRAF3IP3, TRAF6, TREM2, TREML4, TREX1, TRIL, TRIM10, TRIM11, TRIM15, TRIM25, TRIM3, TRIM31, TRIM32, TRIM5, TRIM65, TRIM69, TSPAN6, TYRO3, TYROBP, UBQLN1,
UFD1, UNC93B1, USP15, USP17L2, USP18, USP50, WDFY1, XIAP, XRCC5, XRCC6, YWHAE, ZBP1, ZC3HAV1, ZCCHC3, ZDHHC1, ZDHHC12, ZDHHC18, ZDHHC3, ZDHHC5, ZDHHC9, ZNFX1, ZNRF1, ZNRF4
